GO term: positive regulation of bicellular tight junction assembly
Species: Macaca mulatta
Database: Gene Ontology annotations
Description: Any process that activates or increases the frequency, rate or extent of tight junction assembly.
Identifier: GO:1903348
Synonyms: positive regulation of tight junction formation; up regulation of tight junction assembly; up regulation of tight junction formation; up-regulation of tight junction assembly; up-regulation of tight junction formation; upregulation of tight junction assembly
Parent terms: is a positive regulation of cell junction assembly; is a regulation of bicellular tight junction assembly
Regulates: positively regulates bicellular tight junction assembly
Aspect: biological process
Evidence codes: IEA electronic annotation

Genes annotated directly: involved in, IEA (7):
- EPHA2 (EPH receptor A2)
- ACVRL1 (activin A receptor like type 1)
- CDC45 (cell division cycle 45)
- IL17A (interleukin 17A)
- NPHP4 (nephrocystin 4)
- GDF2 (growth differentiation factor 2)
- NPHP1 (nephrocystin 1)
